gga-miR-6698-3p
Gallus gallus, miRDB v6.0

Method: targets predicted by MirTarget, scored from 50 to 100; a score above 80 is most likely real

Predicted targets, score 80 to 90 (38):
TMEM196, CLOCK, ACSBG1, NFKBIZ, GRID1, METTL6, LOC107054471, TSTD2, SET, SYT9, ARVCF, DCUN1D4, TOX2, RSU1, HTR7, CUL5, RNF43, KCNK9, MAN1A2, CNNM2, FAM151BL, TSNARE1, DIPK2A, CAMSAP2, PRDM10,
HNRNPAB, CHTF8, CDK19, CCDC112, REL, RTN4RL1, GAD1, HMBOX1, LOC417973, NEDD9, ZNF410, MUTYH, TCP11

Predicted targets, score 90 to 100 (14):
ATRNL1, ATVR1, CASK, CFAP43, COG6, GPN3, KCNK2, M6PR, MYH10, NDUFS4, OXSR1, RCOR1, TMEM170B, TNFRSF19

Transcript models since retired from RefSeq, score 80 or more (31):
XM_001233571 XM_003642586 XM_004947975 XM_015273372 XM_015279534 XM_015281867 XM_015283288 XM_015284633 XM_015285120 XM_015285126 XM_015287385 XM_015288084 XM_015288086 XM_015288087 XM_015288394 XM_015288395 XM_015288715 XM_015288716 XM_015290127 XM_015290131 XM_015290132 XM_015290133 XM_015290134 XM_015290354 XM_015292714
XM_015295126 XM_015295127 XM_015298113 XM_015298114 XM_015298115 XM_015298118
